Organism: Caenorhabditis elegans
Source: GTRD 18.06
Method: at least one ChIP-seq meta-cluster of the factor in the promoter, -1000 to +100 bp from the transcription start site

Bound genes (400):
rps-12, zfp-3, otub-2, dnj-28, spcs-3, C08F8.9, imb-3, taf-4, rpl-35, T04C10.9, rpl-5, linc-78, lin-53, vha-8, rps-14, ndua-8, F54H12.9, ndab-2, F32D8.13, 21ur-11631, mir-353, pqn-59, rheb-1, rab-11.1, F01G4.6,
spgt-1, hsp-90, ndub-8, dnsn-1, npp-18, W06B11.7, rpl-15, E01A2.9, swsn-3, vps-15, iff-2, Y22D7AL.10, C56C10.15, ify-1, eif-6, top-2, klp-13, sec-61.G, T04C10.8, cap-2, mir-354, serp-1.1, ccar-1, F20H11.4, snr-3,
pfs-2, F54E7.10, mrpl-28, DL2.2, Y82E9BR.3, Y24D9A.10, sqd-1, C34C12.2, spe-48, ins-39, mir-5549, col-38, K01G5.10, ifet-1, eef-1B.1, F40F9.14, spc-1, rpn-11, F53G12.12, tag-340, tasp-1, dnj-9, gpap-1, rsp-6, ntl-11,
nspc-17, icd-1, swp-1, ecps-1, scpr-1, jmjd-1.2, tiar-1, rps-15A, tsr-2, rpl-41.2, mdt-19, prp-40, akir-1, rpl-4, icd-2, drr-2, fdx-2, rpl-23, kel-3, LLC1.120, W09C5.12, rpl-36, rde-4, F36A2.9, drap-1,
cbp-1, B0393.10, W06B11.9, C08F8.13, wwp-1, copa-1, D1007.22, gtbp-1, cox-6B, rpl-12, set-21, nrde-2, R12E2.18, F37F2.2, apb-1, 21ur-10581, R10E11.10, K08F4.3, emb-1, rsp-5, polh-1, wip-1, cnk-1, R06C1.4, gex-3,
C24H12.4, pdhk-2, Y111B2A.34, VF15C11L.2, nosr-1, rbg-3, ubql-1, W01G7.4, wdr-46, K11H12.8, F52D10.12, cox-5A, elof-1, W03F8.4, C30C11.14, rpa-2, supr-1, glit-1, eif-3.C, Y53F4B.47, rpi-2, F32D8.14, B0393.12, mrps-21, K11H12.13,
F59C6.18, F12F6.14, F26E4.16, farl-11, 21ur-12279, rpl-7A, set-26, kbp-4, rps-3A, R04A9.t1, epg-7, eel-1, C06A1.9, ant-1.1, Y25C1A.8, hrpa-1, W08E12.7, eef-1A.1, pbs-1, 21ur-13751, vig-1, lin-7, atp-1, spk-1, mex-1,
K02F2.11, dnj-12, rps-21, clu-1, rps-27A, pabp-2, tba-2, wapl-1, rps-24, rbm-39, rpl-24, 21ur-11151, fbxb-58, Y48G1C.8, cox-5B, Y71H2AM.20, rpl-22, lin-9, F17C11.15, cup-14, mcrs-1, C02F5.15, Y39E4B.6, C18A11.13, rpl-18A,
pigq-1, ska-3, hsr-9, hsp-110, Y38F2AR.16, Y94H6A.3, rpl-11.2, pqn-51, Y24D9A.9, scc-2, kin-14, nhr-179, eef-1G, dpm-3, cct-1, pbs-2, F54D10.5, rpl-37A, F37F2.4, F26F4.14, F54C9.12, abcf-2, pdtf-1, rpl-6, K08F11.7,
rpl-7, ndk-1, aco-2, tos-1, F53G12.16, AH9.7, D1007.20, F39B2.14, ZC518.8, frg-1, Y39B6A.43, rpn-3, dnj-14, lelo-4, F12F6.13, gsp-2, pfd-1, C47E8.4, cpt-2, R151.12, wve-1, npp-14, cept-2, T04C10.7, rps-15,
clsp-1, F53G12.15, cyc-2.1, rps-26, cdc-48.1, F59C6.15, H06I04.8, Y82E9BR.27, rps-10, Y87G2A.18, trap-3, Y41D4B.4, nduc-2, C17H12.2, smu-1, mtcu-2, B0041.8, rbc-2, gclm-1, mdh-2, lin-54, Y82E9BR.30, F56F3.11, npp-3, ddp-1,
rab-18, egl-30, rsl-24D1, K12H4.5, C34C12.8, F25H2.4, Y55F3AR.2, larp-1, pir-2, egg-5, F54C9.16, rps-19, cert-1, prp-8, sec-24.1, 21ur-3995, rab-7, ccr-4, Y54G11A.17, K08F11.6, F59C6.19, F52D10.7, K08F4.14, K11H12.12, F40F9.15,
M03C11.3, ctf-4, sls-2.4, cdk-5, ekl-4, T27A8.8, F54E7.11, hmg-12, ftt-2, ntl-2.1, ile-2, cox-14, rfc-4, atx-2, Y73B6BL.29, nra-2, fbxl-2, bath-42, tag-280, pdi-3, B0041.9, prp-19, ints-4, epc-1, H06I04.9,
trap-2, eef-2, fust-1, bop-1, F54C9.17, hsp-1, F26E4.14, F32D8.5, sco-1, mtx-1, gst-43, rpsa-1, Y87G2A.1, W03C9.5, tag-281, F54C9.14, emr-1, F29B9.11, Y111B2A.12, sls-2.1, jtr-1, nhl-2, vha-15, VF15C11L.1, rpl-3,
F56F3.10, K07D4.2, vps-72, pqbp-1.2, rps-23, ubq-2, T27E9.2, 21ur-3824, cmtr-1, gmps-1, H41C03.3, F36A2.7, tmem-107, K08D12.3, Y54G11A.2, hsp-60, Y65B4BR.10, cel-1, puf-9, Y77E11A.7, vps-32.1, set-16, mig-5, K10D2.5, cct-8,
ash-2, rpl-14, dld-1, F28D1.13, 21ur-7304, R151.11, eelo-2, atad-3, agl-1, htz-1, ttc-7, rpb-11, rpl-35A, Y17G9B.5, hat-1, his-37, 21ur-13616, epn-1, ahcy-1, F09E5.9, mog-4, rps-28, sec-61.B, rps-20, par-2

Factor: Q23521
